Gene group: Trx complex (TRX-C)
Species: Drosophila melanogaster
Database: FlyBase gene groups
Identifier: FBgg0000285
Parent terms: subgroup of Compass-type complexes (COMP-C)

Members (7):
- Dpy-30L1 (Dpy-30-like 1)
- ash2 (absent, small, or homeotic discs 2)
- Rbbp5 (Retinoblastoma binding protein 5)
- Hcf (Host cell factor)
- wds (will die slowly)
- Mnn1 (Menin 1)
- trx (trithorax)
